Organism: Caenorhabditis elegans
Source: WormEnrichr library GO Biological Process 2018
Set type: genes annotated to a Gene Ontology biological process

Genes (19):
- cdc-48.3 (ATPase family protein 2 homolog)
- clk-1 (NADPH-dependent 3-demethoxyubiquinone 3-hydroxylase, mitochondrial)
- cnt-1 (ANK_REP_REGION domain-containing protein;Arf-GAP with coiled-coil, ANK repeat and PH domain-containing protein 2;Truncated cnt-1)
- dnj-7 (J domain-containing protein)
- egg-4 (Inactive protein-tyrosine phosphatase egg-4)
- egg-5 (Inactive protein-tyrosine phosphatase egg-5)
- F37A4.2 (PRKRIP1 family protein)
- gap-3 (Ras-GAP domain-containing protein;SH2 domain-containing protein)
- gsp-1 (Serine/threonine-protein phosphatase PP1-alpha)
- inx-19 (Innexin-19)
- isp-1 (Cytochrome b-c1 complex subunit Rieske, mitochondrial)
- nsy-4 (Clc-like protein)
- pie-1 (Pharynx and intestine in excess protein 1)
- prmt-1 (Protein arginine N-methyltransferase 1)
- puf-8 (PUM-HD domain-containing protein)
- riok-1 (Serine/threonine-protein kinase RIO1)
- rpm-1 (E3 ubiquitin-protein ligase rpm-1)
- stam-1 (Signal transducing adapter molecule 1)
- vhp-1 (Tyrosine-protein phosphatase vhp-1;protein-tyrosine-phosphatase)

Set: negative regulation of protein phosphorylation (GO:0001933)
